nuclear polyadenylation-dependent antisense transcript catabolic process
Arabidopsis thaliana, Gene Ontology annotations

The chemical reactions and pathways occurring in the nucleus and resulting in the breakdown of an antisense transcript, initiated by the enzymatic addition of a sequence of adenylyl residues (polyadenylation) at the 3' end the target antisense transcript.

Identifier: GO:0071040
Parent terms: is a antisense RNA transcript catabolic process
Aspect: biological process
Evidence codes: IBA biological aspect of ancestor

Genes annotated directly (3):
- AT1G54440 (Polynucleotidyl transferase, ribonuclease H fold protein with HRDC domain-containing protein): involved in, IBA
- AT2G32415 (Polynucleotidyl transferase, ribonuclease H fold protein with HRDC domain-containing protein): involved in, IBA
- AT5G35910 (Polynucleotidyl transferase, ribonuclease H fold protein with HRDC domain-containing protein): involved in, IBA
